uterine disease
Rattus norvegicus, Rat Genome Database disease ontology annotations

A female reproductive system disease that is located in the uterus.

Identifier: DOID:345
Synonyms: uterine diseases
Parent terms: is a female reproductive system disease
Child terms with annotated genes: McKusick-Kaufman syndrome (1); endometritis (6); endometrial disease (8145); adhesions of uterus (2); cervix disease (6259); endometriosis of uterus (4); placenta disease (204); Uterine Neoplasms (10801); Uterine Prolapse (2); Progesterone Resistance (1); Uterine Hemorrhage (13)
Further genes annotated only to more specific terms: 10852
Evidence codes: ISO sequence orthology

Genes annotated directly (1):
- Cga (glycoprotein hormones, alpha polypeptide): ISO from CTD PMID:20146381
